GOBP_ADHERENS_JUNCTION_MAINTENANCE
Homo sapiens, MSigDB 2026.2.Hs, GO biological process

adherens junction maintenance

Exact source: GO:0034334

Members (8):
AFDN, CAMSAP3, FERMT2, INAVA, KIFC3, MTSS1, PLEKHA7, TJP1
